microRNA set: NONMMUG005914
Species: Mus musculus
Database: miEAA, NPInter precursor

microRNAs (1):
- mmu-mir-214
